C10H15N5O9P2 (HMDB01508)
Homo sapiens, Enrichr library HMDB Metabolites

Set type: enzymes and proteins linked to a metabolite
Resource: http://www.hmdb.ca/downloads

Genes (21):
- GCK (glucokinase)
- RRM2B (ribonucleotide reductase regulatory TP53 inducible subunit M2B)
- NME1 (NME/NM23 nucleoside diphosphate kinase 1)
- RRM2 (ribonucleotide reductase regulatory subunit M2)
- AK1 (adenylate kinase 1)
- NME4 (NME/NM23 nucleoside diphosphate kinase 4)
- UCK2 (uridine-cytidine kinase 2)
- PKM (pyruvate kinase M1/2)
- AK5 (adenylate kinase 5)
- PKLR (pyruvate kinase L/R)
- NME7 (NME/NM23 family member 7)
- UCK1 (uridine-cytidine kinase 1)
- HK2 (hexokinase 2)
- RRM1 (ribonucleotide reductase catalytic subunit M1)
- HK3 (hexokinase 3)
- AK4P3 (adenylate kinase 4 pseudogene 3)
- UCKL1 (uridine-cytidine kinase 1 like 1)
- NME2 (NME/NM23 nucleoside diphosphate kinase 2)
- NME6 (NME/NM23 nucleoside diphosphate kinase 6)
- AK7 (adenylate kinase 7)
- AK2 (adenylate kinase 2)
